Organism: Drosophila melanogaster
Source: Gene Ontology annotations
Aspect: biological process
Evidence codes: ISS sequence or structural similarity

Genes annotated directly (1):
- Bcat (Branched chain amino acid transaminase): involved in, ISS

Further genes annotated to more specific terms (9):
Hmgcl, BckdhA, Mccc2, CG8778, Mccc1, CG6638, Dbct, Dld, BckdhB

GO term: L-leucine metabolic process
The chemical reactions and pathways involving L-leucine, 2-amino-4-methylpentanoic acid.
Identifier: GO:0006551
Synonyms: L-leucine metabolism
Parent terms: is a branched-chain amino acid metabolic process; is a proteinogenic amino acid metabolic process
Child terms with annotated genes: L-leucine catabolic process (10)
